Organism: Gallus gallus
Source: Gene Ontology annotations
Aspect: biological process
Evidence codes: IBA biological aspect of ancestor

Genes annotated directly (1):
- DHFR: involved in, IBA

GO term: dihydrofolate metabolic process
The chemical reactions and pathways involving dihydrofolate, the dihydroxylated derivative of folate.
Identifier: GO:0046452
Synonyms: dihydrofolate metabolism
Parent terms: is a folic acid-containing compound metabolic process; is a dicarboxylic acid metabolic process
